# Retinol Metabolic Process (GO:0042572)

Organism: Homo sapiens
Source: Enrichr library GO Biological Process 2026
Set type: genes annotated to a Gene Ontology biological process
Resource: http://www.geneontology.org/

Genes (25):
ADH1A, ADH1B, ADH1C, ADH4, ADH6, ADH7, CYP1A1, CYP1A2, CYP1B1, CYP27C1, CYP2D6, CYP3A4, DHRS3, DHRS9, HSD17B6, LRAT, RBP4, RDH10, RDH11, RDH12, RDH16, RDH8, RETSAT, SDR16C5, SDR9C7
